Set: KEGG_GLYCEROLIPID_METABOLISM
Species: Homo sapiens
Database: MSigDB 2026.2.Hs, KEGG legacy pathways
Description: Glycerolipid metabolism
Exact source: hsa00561

Members (49):
- AGK (acylglycerol kinase)
- AGPAT1 (1-acylglycerol-3-phosphate O-acyltransferase 1)
- AGPAT2 (1-acylglycerol-3-phosphate O-acyltransferase 2)
- AGPAT3 (1-acylglycerol-3-phosphate O-acyltransferase 3)
- AGPAT4 (1-acylglycerol-3-phosphate O-acyltransferase 4)
- AKR1A1 (aldo-keto reductase family 1 member A1)
- AKR1B1 (aldo-keto reductase family 1 member B)
- ALDH1B1 (aldehyde dehydrogenase 1 family member B1)
- ALDH2 (aldehyde dehydrogenase 2 family member)
- ALDH3A2 (aldehyde dehydrogenase 3 family member A2)
- ALDH7A1 (aldehyde dehydrogenase 7 family member A1)
- ALDH9A1 (aldehyde dehydrogenase 9 family member A1)
- AWAT2 (acyl-CoA wax alcohol acyltransferase 2)
- CEL (carboxyl ester lipase)
- DGAT1 (diacylglycerol O-acyltransferase 1)
- DGAT2 (diacylglycerol O-acyltransferase 2)
- DGKA (diacylglycerol kinase alpha)
- DGKB (diacylglycerol kinase beta)
- DGKD (diacylglycerol kinase delta)
- DGKE (diacylglycerol kinase epsilon)
- DGKG (diacylglycerol kinase gamma)
- DGKH (diacylglycerol kinase eta)
- DGKI (diacylglycerol kinase iota)
- DGKQ (diacylglycerol kinase theta)
- DGKZ (diacylglycerol kinase zeta)
- GK (glycerol kinase)
- GK2 (glycerol kinase 2)
- GLA (galactosidase alpha)
- GLYCTK (glycerate kinase)
- GPAM (glycerol-3-phosphate acyltransferase, mitochondrial)
- GPAT2 (glycerol-3-phosphate acyltransferase 2, mitochondrial)
- GPAT3 (glycerol-3-phosphate acyltransferase 3)
- GPAT4 (glycerol-3-phosphate acyltransferase 4)
- LCLAT1 (lysocardiolipin acyltransferase 1)
- LIPC (lipase C, hepatic type)
- LIPF (lipase F, gastric type)
- LIPG (lipase G, endothelial type)
- LPL (lipoprotein lipase)
- MBOAT1 (membrane bound glycerophospholipid O-acyltransferase 1)
- MBOAT2 (membrane bound glycerophospholipid O-acyltransferase 2)
- MGLL (monoglyceride lipase)
- PLPP1 (phospholipid phosphatase 1)
- PLPP2 (phospholipid phosphatase 2)
- PLPP3 (phospholipid phosphatase 3)
- PNLIP (pancreatic lipase)
- PNLIPRP1 (pancreatic lipase related protein 1)
- PNLIPRP2 (pancreatic lipase related protein 2 (gene/pseudogene))
- PNPLA3 (patatin like domain 3, 1-acylglycerol-3-phosphate O-acyltransferase)
- TKFC (triokinase and FMN cyclase)
